Organism: Dictyostelium discoideum
Source: Gene Ontology annotations
Aspect: molecular function
Evidence codes: IBA biological aspect of ancestor

Genes annotated directly (1):
- DDB_G0281039 (hypothetical protein): enables, IBA

Further genes annotated to more specific terms (1):
prmt2

GO term: nuclear receptor binding
Binding to a nuclear receptor protein. Nuclear receptor proteins are DNA-binding transcription factors which are regulated by binding to a ligand.
Identifier: GO:0016922
Synonyms: ligand-dependent nuclear receptor binding; nuclear hormone receptor binding
Parent terms: is a RNA polymerase II-specific DNA-binding transcription factor binding
Child terms with annotated genes: nuclear estrogen receptor binding (1)
